GO term: helper T cell enhancement of adaptive immune response
Species: Xenopus tropicalis
Database: Gene Ontology annotations
Description: Positive regulation of an adaptive immune response mediated via cytokine production by helper T cell.
Identifier: GO:0035397
Synonyms: provision of T cell help
Parent terms: is a positive regulation of adaptive immune response based on somatic recombination of immune receptors built from immunoglobulin superfamily domains
Aspect: biological process
Evidence codes: IBA biological aspect of ancestor

Genes annotated directly (1):
- cd4 (cd4 receptor): involved in, IBA
